Organism: Caenorhabditis elegans
Source: WormEnrichr library Phenotypes WormBase 2018
Set type: genes associated with a phenotype

Genes (23):
apb-1, epg-6, cup-5, ced-12, ced-6, atg-3, nrf-5, chc-1, ced-5, pat-2, epn-1, piki-1, pat-3, ced-2, ced-8, cdl-1, ced-1, tat-1, ced-10, ina-1, vps-34, lgg-1, ced-7

Set: engulfment failure by killer cell WBPhenotype:0000243
